Transcription factor: MBD2 (methyl-CpG binding domain protein 2)
Species: Homo sapiens
Database: ChEA3 tissue library, other lower GI
Content: genes co-expressed with the factor in samples of this tissue

Co-expressed genes (300):
MAP3K5, CD55, DEPTOR, LEPROT, ATP6V1A, HAL, C2CD4A, SLC15A4, SLC1A1, MAPK6, IDO1, GADD45A, RAB21, GRAMD1C, PPP2R5A, CDYL2, EIF4E3, C12orf75, LRATD2, SERPINB8, MET, SLC44A1, ERO1A, CH507-9B2.9, ERN1,
ACADSB, ANXA4, AMIGO2, TRAK2, NT5C2, RHPN2, MFHAS1, SYTL5, RBL2, CATSPERB, LDHA, HNMT, ID4, AGPAT5, SESTD1, GABARAPL1, GNAI1, ABHD17C, PTPRR, DDI2, TMEM165, AVIL, FOSL2, HIF1A, TMED5,
MGST1, TMEM245, NABP1, EPS8, VPS41, OXSR1, SRD5A3, NFE2L2, PHYHIPL, ITM2B, RIOK3, MTF1, PRDM2, TBCK, B3GNT2, TRPM8, MTMR10, MAOA, RBBP8, CAPZA2, ADSS2, SDC4, PTGER2, CAPRIN1, RAPH1,
TGFB2, SLC7A2, LEPR, ZNF468, DEGS1, HIGD1A, GRAMD2B, TRAM1, FHDC1, CAPN2, SLC22A5, GOLGA6L5P, TMEM181, RAB6A, DYNLT3, TMEM252, SLC9D1, EOGT, NCOA3, DAPK1, SINHCAF, BCL6, IL1R1, MCU, STYK1,
PPP3CC, SGK1, HPS3, DNAJC6, IKZF5, NAA50, USP47, SLC6A6, RAB10, CDV3, UBE2H, DDX52, BKGD, GNE, RAB11A, RAD17, DNER, TC2N, CTNNAL1, CIPC, THBD, PAQR3, RNF19A, FAM3C, SLC33A1,
PRKAA1, SHC4, LTO1P1, SOAT1, ACTR3, PTGES3P1, TSPAN12, GAREM1, RDH10, TAF4, ADRA2A, ABI1, UBE2J1, PPM1B, IVNS1ABP, MOB1A, TMED2, ELK4, GARIN1A, TMEM9B, PLEKHA1, GABRR2, ZC3HAV1, RETREG1, GABRE,
OSGIN2, AP1G1, PERP, SPMIP3, SLC38A2, PPP1R8, C6orf141, GPD1L, KLHL42, ATP2A2, IL6ST, SLC37A3, TOB1, JPT2, SGPP2, OSBPL3, RP13-104F24.1, HERC2P9, YWHAZ, AOX1, RIMKLB, SLC6A17, PYROXD1, MMAA, RAP2C,
ZDHHC13, COX7A2P1, ANKRD10, ETF1, TLR3, WWTR1, CNOT8, C10orf88, FASLG, OGA, ZDHHC6, AOC2, CCNYL1, KLF6, CTTNBP2NL, MOB1B, GALNT13, ATP2C1, ATL3, AFF1, ODR4, PRDM4, CARD6, SLC7A6, ZFAND5,
PTPN12, RPL23AP92, RALGAPB, KLHL3, ALOX12, PHF11, ALDH1A3, KIFBP, VEZT, KLHL2, SARAF, RNF14, ACBD5, KCNK1, USP9YP21, TJP1, OSMR, PER2, TET3, FOXO1, TMX2P1, GZMA, LRP11, AGO4, ARHGAP29,
UBE2B, ARHGAP42, SLC35B4, EOMES, BPIFA4P, AC108938.5, SLK, CYCSP24, SERINC3, TUT7, PITPNB, PKP4, RP11-1099M24.8, ZBTB1, CLEC4E, TRDC, TBC1D15, ENTPD4, CDC50A, TAB3, MARF1, ZFAND6, CDC42SE2, SS18, ARID5B,
RC3H2, ARNT, ATP6AP2, FCHO2, CD44, ZBTB10, NUP50, DHX32, YWHAG, ITPRIPL2, IBTK, SYT14, SLC60A1, KHDC4, C2CD2, SHLD2, SLC3A1, CLDND1, ZMPSTE24, PTPN11, PLPP6, ZDHHC23, RCBTB1, RP11-114F3.5, MFSD1,
UTP3, ARHGEF28, XBP1P1, ZPLD1, KRCC1, PPTC7, CDC42SE1, TRIP4, CP, NPM1P25, ALG13, RRAGC, PIK3R1, DLGAP1, ADAM10, C1GALT1P2, FAM107B, AL022067.1, NCAPGP2, MTMR7, OR1J4, ANKRD13A, WDR26, CUL4A, CD58
